# translation release factor activity

Organism: Candida parapsilosis CDC317
Source: Gene Ontology annotations
Aspect: molecular function
Evidence codes: IEA electronic annotation

Involved in catalyzing the release of a nascent polypeptide chain from a ribosome.

Genes annotated directly (2):
- CPAR2_107730 (uncharacterized protein): enables, IEA
- CPAR2_104740 (uncharacterized protein): enables, IEA

Identifier: GO:0003747
Parent terms: is a translation termination factor activity
